Transcription factor: ARID3C (AT-rich interaction domain 3C)
Species: Homo sapiens
Database: ChEA3 tissue library, fibroblast
Content: genes co-expressed with the factor in samples of this tissue

Co-expressed genes (300):
PTGER4P3, HIGD1C, CDK2AP2P2, RP11-797J4.1, RP11-694I15.7, PTGER4P2, CIR1P1, RP11-409K15.1, RP11-535E8.2, FNDC11, ABLIM2, SINHCAFP1, UBBP2, ELOCP2, RP11-25I15.1, PLA2G12AP1, ANKRD20A1, ARSF, XRCC6P5, AC007387.2, AC008280.3, PRADC1P1, PGLYRP1, INTS6P1, PRSS3,
OR51A5P, NECAP1P1, MBL3P, PPM1AP1, MIR1199, EIF4HP2, FAM131C, RP11-371E8.2, LTC4S, CAPN1, RP11-819M15.1, PRRG2, AC004870.5, GEMIN8P4, SCDP1, AL772307.1, PRRT1, CDC42SE1, DND1P1, NUCB1, PRKCSH, RPS27AP1, RP4-800G7.1, LMF2, NFKBIL1,
EIF3LP2, TSSK5P, CPTP, PLOD3, SDF4, CLTB, HGS, RPL34P18, ADAM15, NPDC1, CTD-2575K13.6, CLSTN1, VASN, KRT8P20, ARPC4-TTLL3, KRT8P12, RP11-81A22.5, NAGLU, EHBP1L1, PNPLA6, ZNF205, PHF5AP1, SLC12A1, SLC38A10, RP1-144F13.4,
FXYD5, KHSRPP1, TSPAN4, RP1-4G17.5, CFAP43, NR1H2, MOGS, TMED9, RP11-777J24.1, RP11-667M19.5, LYPLA2P1, PCDHGB7, PPP1R18, MAN1B1, RP1-130H16.18, MXRA8, RP11-209A2.1, RP11-50E11.2, AP2A1, P3H3, FKBP10, TNPO1P2, C20orf202, RP11-51L5.3, SAXO4,
GNL1, RXRB, PLXNB2, CDH10, GNB2, TBC1D10B, P4HB, EIF4A1P7, RP11-511H9.3, ATP13A1, RPS2P45, TNFRSF1A, CHCHD2P9, CLEC11A, SH3GL1P3, PRKACA, CIC, FAM234A, C1orf216, GPAA1, CTSZ, TMCC2, RP11-727A23.1, PPP6R1, RCC2P8,
HNRNPUL2-BSCL2, GPRIN1, CCDC116, HSF1, DDN, CH507-9B2.1, ITGB1BP2, MAP3K3, PTMS, PIEZO1, RP11-163O19.8, GNAI2, ACTBP12, DUX4L50, GIPC1, RNH1, TSC22D4, GANAB, RP11-259G18.2, ARAP1, TLR9, PPDPF, MAP2K1P1, LAMB2, FSTL5,
ANAPC2, SSH3, ABTB2, ARHGAP39, SELPLG, MARVELD1, MRC2, SYVN1, RP11-466G12.3, CYP2T1P, TELO2, GAA, SCAF1, EMILIN1, CEP170B, ANXA9, USP20, CERCAM, GNA11, LMNA, RAB11FIP5, CD151, PLIN3, UBTF, STARD3,
TGFB1, PLOD1, RETSAT, RP11-618N24.1, TMEM250, RPS6KA4, MGAT4B, NFE2L1, VARS1, ATP5MF-PTCD1, FBRS, OSBPL7, KCTD17, ROPN1L, CLPTM1, OR5S1P, NUTF2P2, LARP6, ABCA2, ARHGDIA, MAN2B1, UBA1, BAG6, FZR1, NXPH4,
INTS1, ACADVL, CORO1B, FURIN, NELFB, DUS3L, CLBA1, WDTC1, MINK1, RAB5C, UBE2Z, RCN3, SRC, INF2, ST13P6, UBALD1, PACS1, RAB1B, LA16C-306E5.1, GRK2, CHPF2, EVI5L, RAVER1, RAB44, SPATA31F1,
UPF1, PKMP3, BAHD1, RUSF1, SDHAF1, AC005943.2, TMT1B, CHPF, TFE3, SH3GL1, SLC2A4RG, MAP7D1, RELB, SCRIB, KRT17P7, KCTD11, KLC2, ZDHHC8, CD81, PLXNB3, GPC1, SLC4A2, SLC10A3, MBTPS1, PPP2R5B,
SCARF2, AARS1, PLEC, FLII, CDC42EP1, TMEM129, CIZ1, TSPAN17, STX5, ZNF185, BTBD2, MLLT1, SIPA1, BMPR1AP2, LZTS2, WIZ, ZNF865, EFNB1, SUN2, ERF, SLX1B, ATG2A, MVP, ZC3H3, CARM1,
PIK3R2, RRBP1, ZNF598, POMGNT1, IL17F, RFNG, KDELR1, TXNDC5, MAPKAPK2, CHTF8, PFKL, TEKTIP1, ELK1, ADGRE5, LRRC38, ZNF777, GRINA, CRTC2, AC111155.1, KLF16, SKI, SLC25A22, RAD23A, MED24, CNPPD1
